Organism: Homo sapiens
Source: Harmonizome dataset TISSUES Text-mining Tissue Protein Expression Evidence Scores
Set type: tissue
Association: protein-tissue associations from automated text-mining of biomedical literature
Measurement: association by text-mining

Genes (43):
- FOXP3 (forkhead box P3)
- CD86 (CD86 molecule)
- ALDH1A2 (aldehyde dehydrogenase 1 family member A2)
- IDO1 (indoleamine 2,3-dioxygenase 1)
- CD4 (CD4 molecule)
- LILRB4 (leukocyte immunoglobulin like receptor B4)
- CD80 (CD80 molecule)
- HLX (H2.0 like homeobox)
- CCL8 (C-C motif chemokine ligand 8)
- CD40 (CD40 molecule)
- CD200 (CD200 molecule)
- JAG2 (jagged canonical Notch ligand 2)
- LILRA6 (leukocyte immunoglobulin like receptor A6)
- TOLLIP (toll interacting protein)
- VIP (vasoactive intestinal peptide)
- ITGAE (integrin subunit alpha E)
- FBXO8 (F-box protein 8)
- ITGAM (integrin subunit alpha M)
- SUZ12 (SUZ12 polycomb repressive complex 2 subunit)
- IL10 (interleukin 10)
- C3AR1 (complement C3a receptor 1)
- NFKBID (NFKB inhibitor delta)
- STAT6 (signal transducer and activator of transcription 6)
- CD276 (CD276 molecule)
- CSF2 (colony stimulating factor 2)
- OSTC (oligosaccharyltransferase complex non-catalytic subunit)
- CCR7 (C-C motif chemokine receptor 7)
- SOCS1 (suppressor of cytokine signaling 1)
- SLC5A8 (solute carrier family 5 member 8)
- ARG1 (arginase 1)
- RBP3 (retinol binding protein 3)
- CTLA4 (cytotoxic T-lymphocyte associated protein 4)
- CD1C (CD1c molecule)
- SPG7 (SPG7 matrix AAA peptidase subunit, paraplegin)
- CA1 (carbonic anhydrase 1)
- CCL19 (C-C motif chemokine ligand 19)
- NOD2 (nucleotide binding oligomerization domain containing 2)
- CD40LG (CD40 ligand)
- JAG1 (jagged canonical Notch ligand 1)
- LMNA (lamin A/C)
- CCR1 (C-C motif chemokine receptor 1)
- FASLG (Fas ligand)
- RAG1 (recombination activating 1)

Gene set: regulatory dendritic cell
